microRNA set: Slc25a39
Species: Mus musculus
Database: miEAA, miRTarBase mature

microRNAs (4):
mmu-miR-1843b-5p mmu-miR-150-5p mmu-miR-764-3p mmu-miR-5127
